# coronary restenosis

Organism: Homo sapiens
Source: Harmonizome dataset DISEASES Text-mining Gene-Disease Association Evidence Scores
Set type: disease
Association: gene-disease associations from automated text-mining of biomedical literature
Measurement: association by text-mining

Genes (40):
- AAMP (angio associated migratory cell protein)
- PARVB (parvin beta)
- ACE (angiotensin I converting enzyme)
- CPB2 (carboxypeptidase B2)
- SERPINE1 (serpin family E member 1)
- HMMR (hyaluronan mediated motility receptor)
- KLF5 (KLF transcription factor 5)
- LPP (LIM domain containing preferred translocation partner in lipoma)
- ITGA2B (integrin subunit alpha 2b)
- TUBA1A (tubulin alpha 1a)
- LDLR (low density lipoprotein receptor)
- FKBP1A (FKBP prolyl isomerase 1A)
- PCNA (proliferating cell nuclear antigen)
- CPN1 (carboxypeptidase N subunit 1)
- CRP (C-reactive protein)
- CCR2 (C-C motif chemokine receptor 2)
- ATP2A2 (ATPase sarcoplasmic/endoplasmic reticulum Ca2+ transporting 2)
- FGF4 (fibroblast growth factor 4)
- VCAN (versican)
- MMP3 (matrix metallopeptidase 3)
- ELN (elastin)
- SPP1 (secreted phosphoprotein 1)
- GLB1 (galactosidase beta 1)
- LDB3 (LIM domain binding 3)
- KLF10 (KLF transcription factor 10)
- CCR5 (C-C motif chemokine receptor 5)
- MECOM (MDS1 and EVI1 complex locus)
- ITGA4 (integrin subunit alpha 4)
- MMP12 (matrix metallopeptidase 12)
- ERAS (ES cell expressed Ras)
- CCL2 (C-C motif chemokine ligand 2)
- CXCR2 (C-X-C motif chemokine receptor 2)
- APOE (apolipoprotein E)
- SAA1 (serum amyloid A1)
- CETP (cholesteryl ester transfer protein)
- MMP2 (matrix metallopeptidase 2)
- ERVW-1 (endogenous retrovirus group W member 1, envelope)
- VWF (von Willebrand factor)
- CXCR3 (C-X-C motif chemokine receptor 3)
- ADM (adrenomedullin)
